Gene list: PMC7538956-41467 2020 18817 MOESM1 ESM.docx-15-P53 Pathway Gene Set 3 TP53
Species: Homo sapiens
Database: Enrichr library Rummagene transcription factors
Study: PMC7538956
Set type: gene sets mined from supplementary tables of open-access papers
Resource: https://rummagene.com/

Genes (25):
ELP1, LIF, IRAG2, HRAS, LDHB, IER3, MKNK2, IP6K2, IFI30, MAPKAPK3, IL1A, ISCU, INHBB, JUN, KRT17, ITGB4, IRAK1, KLK8, HSPA4L, KIF13B, IER5, KLF4, HMOX1, JAG2, MDM2
